# chondrodysplasia with platyspondyly, distinctive brachydactyly, hydrocephaly, and microphthalmia

Organism: Saccharomyces cerevisiae S288C
Source: Alliance of Genome Resources disease annotations
Evidence codes: IEA electronic annotation

A syndrome characterized by chondrodysplasia associated with other features including intrauterine growth retardation, hydrocephaly, macrocephaly, frontal bossing, microphthalmia, small low-set ears, and short flat nose that has material basis in heterozygous mutation in the HDAC6 gene on chromosome Xp11.23.

Associated genes (1):
- HDA1 (histone deacetylase HDA1): implicated via orthology, IEA based on HDAC6 (Hsa)

Identifier: DOID:0112106
Synonyms: X-linked dominant chondrodysplasia, Chassaing-Lacombe type; X-linked dominant chondrodysplasia-hydrocephaly-microphthalmia syndrome
Parent terms: is a brachydactyly; is a X-linked chondrodysplasia punctata 2; is a microphthalmia; is a hydrocephalus
